Organism: Rattus norvegicus
Source: miEAA, Cellular miRNAome Highly expressed mature

microRNAs (13):
- rno-let-7c-5p
- rno-let-7f-5p
- rno-miR-100-5p
- rno-miR-125a-5p
- rno-miR-127-3p
- rno-miR-181a-5p
- rno-miR-191a-5p
- rno-miR-22-3p
- rno-miR-222-3p
- rno-miR-30a-5p
- rno-miR-423-3p
- rno-miR-92a-3p
- rno-miR-99b-5p

microRNA set: Highly expressed in Fibroblast pulmonary artery
